Kinase: DYRK1B (dual specificity tyrosine phosphorylation regulated kinase 1B)
Organism: Homo sapiens
Source: PTMsigDB
Category: kinase substrate sites curated by PhosphoSitePlus

Substrates and sites (10):
- CCND1 (cyclin D1): T288
- NKX3-1 (NK3 homeobox 1): S186; S185
- HNF1A (HNF1 homeobox A): S249
- CDKN1A (cyclin dependent kinase inhibitor 1A): S153
- P84243: T45
- LIN52 (lin-52 DREAM MuvB core complex component): S28
- SF3B1 (splicing factor 3b subunit 1): T434
- ID2 (inhibitor of DNA binding 2): T27
- EHMT2 (euchromatic histone lysine methyltransferase 2): T555
- DYRK1B (dual specificity tyrosine phosphorylation regulated kinase 1B): Y271; Y273; S421
